clathrin-sculpted vesicle
Canis lupus familiaris, Gene Ontology annotations

A clathrin-sculpted lipid bilayer membrane-enclosed vesicle after clathrin release.

Identifier: GO:0060198
Synonyms: clathrin sculpted vesicle
Parent terms: is a clathrin-coated vesicle
Aspect: cellular component
Evidence codes: IEA electronic annotation

Genes annotated directly (1):
- SLC30A3 (solute carrier family 30 member 3): is active in, IEA
